# nucleoside triphosphate catabolic process

Organism: Nakaseomyces glabratus CBS 138
Source: Gene Ontology annotations
Aspect: biological process
Evidence codes: IEA electronic annotation

The chemical reactions and pathways resulting in the breakdown of a nucleoside triphosphate, a compound consisting of a nucleobase linked to a deoxyribose or ribose sugar esterified with triphosphate on the sugar.

Genes annotated directly (1):
- CAGL0F00429g: acts upstream of or within, IEA

Identifier: GO:0009143
Synonyms: nucleoside triphosphate breakdown; nucleoside triphosphate catabolism; nucleoside triphosphate degradation
Parent terms: is a catabolic process; is a nucleoside triphosphate metabolic process
